Organism: Homo sapiens
Source: Harmonizome dataset GO Biological Process Annotations 2015
Set type: biological process

Genes (602):
AAAS, ABCE1, ACKR3, ACOT8, ACY3, ALYREF, AMBP, ANKRD17, AP1B1, AP1G1, AP1G2, AP1M1, AP1M2, AP1S1, AP1S2, AP1S3, AP2A1, AP2A2, AP2B1, AP2M1, AP2S1, APOA2, APOBEC3C, APOBEC3G, APOE,
ARF1, ATF7, ATF7IP, ATG16L1, ATG16L2, ATG5, ATG7, ATP6V0C, ATP6V1H, B2M, BAD, BANF1, BAX, BCL2L1, BCL2L11, BECN1, BICD1, BIN1, BNIP3, BNIP3L, BRD4, BTRC, BUB1, C1QBP, CALCOCO2,
CAMLG, CARM1, CASP8, CAV1, CAV2, CBX5, CCDC86, CCL1, CCL2, CCNH, CCNT1, CCNT2, CCR2, CCR3, CCR5, CD1D, CD200R1, CD209, CD247, CD28, CD4, CD46, CD80, CD86, CD8B,
CD93, CDC25C, CDK13, CDK7, CDK9, CEBPA, CENPA, CENPU, CFLAR, CHMP1B, CHMP2A, CHMP2B, CHMP4A, CHMP4B, CHMP4C, CHMP5, CHMP6, CHMP7, CLDN1, CLDN6, CLDN9, CLEC4M, COPB1, COPS6, CPSF4,
CREB1, CREB3, CREBBP, CRTC1, CRTC2, CRTC3, CTBP1, CTBP2, CTDP1, CUL1, CUL2, CUL4A, CUL5, CUL7, CX3CR1, CXCR4, CXCR6, DAG1, DAXX, DCAF1, DDB1, DDX11, DDX39B, DDX3X, DDX6,
DEK, DERL1, DHX58, DLG1, DMBT1, DOCK2, DYNC1I2, DYNC1LI1, DYNLL1, DYNLT1, E4F1, EFNB2, EFNB3, EIF2AK2, EIF4A1, EIF4A2, EIF4E, EIF4G1, EIF4G3, EIF4H, ELL, ELMO1, ELOA, ELOB, ELOC,
EP300, EPHA2, EPS15, ERCC2, ERCC3, F11R, FADD, FAM111A, FBLN1, FBXL2, FBXW7, FCGR2B, FDPS, FKBP8, FURIN, FYN, GADD45GIP1, GAS6, GBF1, GFI1, GRB2, GRK2, GTF2A1, GTF2A2, GTF2B,
GTF2E1, GTF2E2, GTF2F1, GTF2F2, GTF2H1, GTF2H3, GTF2H4, HCFC1, HCFC2, HCK, HDAC1, HIPK2, HMGA1, HNRNPA1, HNRNPK, HPX, HSPA8, HSPD1, HTATIP2, HTATSF1, HYAL2, IDE, IFIH1, IFIT1, IKBKG,
IL16, IL2RB, IL2RG, IL6ST, INSR, IPO5, IPO7, IRF3, IRF7, ISG15, IST1, ITGA5, IVNS1ABP, KARS1, KAT2A, KAT2B, KAT5, KCTD5, KDM4A, KDR, KIN, KLC1, KPNA1, KPNA2, KPNA3,
KPNB1, KRT18, KRT19, KRT7, KRT8, LAMP1, LAMTOR5, LCK, LDLR, LIG4, LMBRD1, LRSAM1, LTBR, LYN, MAGI3, MAP3K5, MAPK1, MAPK3, MAVS, MDFIC, MDM2, MFGE8, MICA, MICB, MITD1,
MMP1, MNAT1, MPDZ, MRE11, MSH6, MVB12A, MVB12B, NCBP1, NCBP2, NECTIN4, NEDD4, NEDD4L, NELFA, NELFB, NELFCD, NELFE, NFIA, NFKBIA, NFX1, NLRX1, NMT1, NMT2, NPM1, NTRK3, NUP107,
NUP133, NUP153, NUP155, NUP160, NUP188, NUP205, NUP210, NUP214, NUP35, NUP37, NUP42, NUP43, NUP50, NUP54, NUP58, NUP62, NUP85, NUP88, NUP93, NUP98, NXF1, PAAF1, PABPN1, PACS1, PACS2,
PAK2, PARD6A, PC, PCSK5, PDCD6IP, PDCL3, PDGFRA, PDZD8, PIK3R1, PILRA, PLCG1, PML, POLA1, POLR2A, POLR2B, POLR2C, POLR2D, POLR2E, POLR2F, POLR2G, POLR2H, POLR2I, POLR2J, POLR2K, POLR2L,
POM121, PPIA, PPID, PRMT6, PSIP1, PSMA1, PSMA2, PSMA3, PSMA4, PSMA5, PSMA6, PSMA7, PSMA8, PSMB1, PSMB10, PSMB11, PSMB2, PSMB3, PSMB4, PSMB5, PSMB6, PSMB7, PSMB8, PSMB9, PSMC1,
PSMC2, PSMC3, PSMC4, PSMC5, PSMC6, PSMD1, PSMD10, PSMD11, PSMD12, PSMD13, PSMD14, PSMD2, PSMD3, PSMD4, PSMD5, PSMD6, PSMD7, PSMD8, PSMD9, PSME1, PSME2, PSME3, PSME4, PSMF1, RAB11FIP4,
RAB1A, RAB1B, RAB43, RAB7A, RAC1, RACK1, RAD23A, RAD50, RAE1, RALA, RAN, RANBP1, RANBP2, RB1, RBCK1, RBL1, RBM15, RBM15B, RBX1, RCC1, RCOR1, RELA, RHOA, RIGI, RNF216,
RNGTT, RNMT, RPL10, RPL10A, RPL11, RPL12, RPL13, RPL13A, RPL14, RPL15, RPL18, RPL18A, RPL19, RPL21, RPL22, RPL23, RPL23A, RPL24, RPL26, RPL26L1, RPL27, RPL27A, RPL28, RPL29, RPL3,
RPL30, RPL31, RPL32, RPL34, RPL35, RPL35A, RPL36, RPL36A, RPL37, RPL37A, RPL38, RPL39, RPL3L, RPL4, RPL41, RPL5, RPL6, RPL7, RPL7A, RPL8, RPL9, RPLP0, RPLP1, RPLP2, RPS10,
RPS11, RPS12, RPS13, RPS14, RPS15, RPS15A, RPS16, RPS17, RPS18, RPS19, RPS2, RPS20, RPS21, RPS23, RPS24, RPS25, RPS27, RPS27A, RPS28, RPS29, RPS3, RPS3A, RPS4X, RPS4Y1, RPS5,
RPS6, RPS7, RPS8, RPS9, RPSA, RRAGA, RSAD2, RTN3, RTRAF, RXRA, SATB1, SCARB1, SCRIB, SEH1L, SEPTIN6, SF3B2, SGTA, SIRT1, SKP1, SLAMF1, SLC25A4, SLC25A5, SLC25A6, SMAD3, SMARCB1,
SNAPIN, SND1, SNW1, SP1, SP100, SP110, SPEN, SRC, SRCAP, SRPK1, SSRP1, STAT1, STAT2, STAT3, SUPT16H, SUPT4H1, SUPT5H, SUPT6H, SUV39H1, SYK, SYNCRIP, TAF1, TAF10, TAF11, TAF12,
TAF13, TAF1L, TAF2, TAF3, TAF4, TAF4B, TAF5, TAF6, TAF9, TAF9B, TAP1, TAP2, TBC1D20, TBK1, TBP, TCEA1, TFRC, TGFB1, THOC1, THOC2, THOC3, THOC5, THOC6, THOC7, TMEM250,
TNFRSF1A, TNPO1, TOP1, TP53, TPR, TRAM1, TRIM22, TRIM23, TRIM25, TRIM5, TRMO, TSG101, TSPAN7, TYMS, UBA52, UBB, UBC, UBE2I, UBE3A, UBN1, UBP1, UBR4, UCKL1, ULBP3, UNG,
USP6NL, USP7, VAC14, VAPB, VCAM1, VCP, VDAC1, VIM, VPS28, VPS37A, VPS37B, VPS37C, VPS37D, VPS4A, VPS4B, VRK2, VTA1, WAPL, WDR48, XPO1, XRCC4, XRCC5, XRCC6, YWHAE, ZC3H7B,
ZMYND11, ZYX

Gene set: symbiosis, encompassing mutualism through parasitism
An interaction between two organisms living together in more or less intimate association. The term host is usually used for the larger (macro) of the two members of a symbiosis. The smaller (micro) member is called the symbiont organism. Microscopic symbionts are often referred to as endosymbionts. The various forms of symbiosis include parasitism, in which the association is disadvantageous or destructive to one of the organisms; mutualism, in which the association is advantageous, or often necessary to one or both and not harmful to either; and commensalism, in which one member of the association benefits while the other is not affected. However, mutualism, parasitism, and commensalism are often not discrete categories of interactions and should rather be perceived as a continuum of interaction ranging from parasitism to mutualism. In fact, the direction of a symbiotic interaction can change during the lifetime of the symbionts due to developmental changes as well as changes in the biotic/abiotic environment in which the interaction occurs. (Gene Ontology, GO_0044403)
Link: http://amigo.geneontology.org/amigo/term/GO:0044403
